GO term: dicarboxylic acid transmembrane transporter activity
Species: Bos taurus
Database: Gene Ontology annotations
Description: Enables the transfer of dicarboxylic acids from one side of a membrane to the other. A dicarboxylic acid is an organic acid with two COOH groups.
Identifier: GO:0005310
Parent terms: is a carboxylic acid transmembrane transporter activity
Child terms with annotated genes: 3-sulfino-L-alanine: proton, glutamate antiporter activity (2); glutamate-gated receptor activity (15); L-glutamate transmembrane transporter activity (12); folic acid transmembrane transporter activity (2); bilirubin transmembrane transporter activity (1); alpha-ketoglutarate transmembrane transporter activity (4); methotrexate transmembrane transporter activity (2); C4-dicarboxylate transmembrane transporter activity (13); sodium:dicarboxylate symporter activity (5); oxalate transmembrane transporter activity (7)
Aspect: molecular function
Evidence codes: IEA electronic annotation

Genes annotated directly (1):
- SLC25A10 (solute carrier family 25 member 10): enables, IEA

Further genes annotated to more specific terms (45):
SLC22A6, SLC25A1, SLC26A8, GRIA2, SLC1A3, GRIA1, SLC13A5, SLC38A6, SLC13A2, GRID2, SLC1A7, GRIN2B, GRIN2D, GRIN3A, GRIN2C, GRIK3, GRIN2A, GRIA4, SLC16A1, SLC19A1, GRIK4, SLC46A1, GRIA3, SLC1A4, SLC26A5,
SLC22A7, SLC26A7, SLC26A3, SLC1A1, SLC25A22, SLC26A2, SLC25A11, SLC1A5, GRIN1, ABCC2, SLC26A10, SLC25A12, SLC7A11, SLC25A13, SLC17A7, SLC17A6, SLC26A4, GRIN3B, UCP2, GRIK5
